Gene list: PMC2742312-1479-7364-3-3-221-S3.PDF-361-TCF3 TCF3
Species: Homo sapiens
Database: Enrichr library Rummagene transcription factors
Study: PMC2742312
Set type: gene sets mined from supplementary tables of open-access papers
Resource: https://rummagene.com/

Genes (18):
- AP3D1 (adaptor related protein complex 3 subunit delta 1)
- ATP8B3 (ATPase phospholipid transporting 8B3)
- CSNK1G2 (casein kinase 1 gamma 2)
- GADD45B (growth arrest and DNA damage inducible beta)
- GNG7 (G protein subunit gamma 7)
- IZUMO4 (IZUMO family member 4)
- LMNB2 (lamin B2)
- LSM7 (LSM7 homolog, U6 small nuclear RNA and mRNA degradation associated)
- MKNK2 (MAPK interacting serine/threonine kinase 2)
- MOB3A (MOB kinase activator 3A)
- OAZ1 (ornithine decarboxylase antizyme 1)
- PLEKHJ1 (pleckstrin homology domain containing J1)
- REXO1 (RNA exonuclease 1 homolog)
- SF3A2 (splicing factor 3a subunit 2)
- SGTA (small glutamine rich tetratricopeptide repeat co-chaperone alpha)
- SPPL2B (signal peptide peptidase like 2B)
- TCF3 (transcription factor 3)
- TIMM13 (translocase of inner mitochondrial membrane 13)
